GOBP_NEGATIVE_REGULATION_OF_CYTOPLASMIC_TRANSLATION
Mus musculus, MSigDB 2026.2.Mm, GO biological process

negative regulation of cytoplasmic translation

Exact source: GO:2000766

Members (16):
Alkbh3, Cpeb1, Cpeb2, Cpeb3, Cpeb4, Dap, Dapl1, Eif2ak2, Fmr1, Habp4, Htatip2, Nmnat2, Parp16, Rbm24, Serbp1, Unk
